cervical mucinous adenocarcinoma
Homo sapiens, Rat Genome Database disease ontology annotations

A cervical adenocarcinoma that derives from mucin producing epithelial cells.

Identifier: DOID:3701
Parent terms: is a mucinous adenocarcinoma; is a cervical adenocarcinoma
Evidence codes: IAGP association of genotype and phenotype

Genes annotated directly (1):
- STK11 (serine/threonine kinase 11): disease progression, IAGP PMID:12533684
